TNK1
Homo sapiens, Harmonizome dataset Pathway Commons Protein-Protein Interactions

tyrosine kinase, non-receptor, 1. The protein encoded by this gene belongs to the tyrosine protein kinase family. Tyrosine protein kinases are important regulators of intracellular signal transduction pathways, mediating cellular proliferation, survival, and development. This gene is highly expressed in fetal tissues and at lower levels in few adult tissues, thus may function in signaling pathways utilized broadly during fetal development, and more selectively in adult tissues. It plays a negative regulatory role in the Ras-Raf1-MAPK pathway, and knockout mice have been shown to develop spontaneous tumors, suggesting a role as a tumor suppressor gene. Alternatively spliced transcript variants encoding different isoforms have been found for this gene. [provided by RefSeq, Oct 2011] (NCBI Entrez Gene Database, 8711)

Link: http://www.ncbi.nlm.nih.gov/gene/8711
Set type: interacting protein
Association: protein-protein associations from low-throughput or high-throughput protein-protein interaction data
Measurement: association by data aggregation

Genes (1034):
AAK1, ABCD3, ABI1, ABL1, ABL2, ABR, ACACA, ACAP2, ACOT8, ACOX1, ACOX3, ACSF2, ACTB, ACTL6A, ACTN4, ACVR1, ACVR1B, ACVR2A, ACVR2B, ADAM28, ADCK1, ADK, ADRM1, AFF4, AGK,
AGRN, AHNAK, AHRR, AIMP1, AIMP2, ALB, ALDH3A2, ALDOA, ALPK3, ALYREF, ANAPC5, ANAPC7, ANKFY1, ANP32A, ANXA1, ANXA2, ANXA6, ANXA9, AP1S1, AP2A1, AP2A2, AP2B1, AP2M1, AP3B1, AP3D1,
AP3M1, AP3S1, APOB, APPL2, ARAF, ARAP3, ARCN1, ARF6, ARFGEF1, ARFGEF2, ARFRP1, ARG1, ARHGAP1, ARHGAP17, ARHGAP18, ARHGAP8, ARHGEF1, ARHGEF10L, ARHGEF2, ARHGEF26, ARL15, ARL2, ARL5A, ARL6IP1, ARL8B,
ASAH1, ATAD3B, ATF2, ATG3, ATM, ATP2A2, ATP5F1A, ATP5F1B, ATP5F1C, ATP6V0C, ATP6V1A, ATP6V1B2, ATP6V1C2, ATP6V1D, ATP6V1E1, ATP6V1H, ATR, AURKA, AURKB, AZI2, BAIAP2, BCAP31, BCR, BIN1, BLK,
BLOC1S1, BLOC1S2, BLOC1S4, BMP2K, BMPR1A, BNIP1, BRAF, BRD3, BRD4, BTK, C2CD5, CAB39, CAD, CALCOCO2, CALM1, CALR, CAMK1D, CAMK2A, CAMK2B, CAMK2D, CAMK2G, CAMKK2, CAPRIN1, CASK, CAT,
CAVIN1, CCNH, CCNT1, CCT2, CCT3, CCT4, CCT6A, CCT7, CDC23, CDC37, CDC42, CDC42BPA, CDC42BPB, CDC42BPG, CDC42SE2, CDC5L, CDIPT, CDK1, CDK11A, CDK12, CDK13, CDK2, CDK3, CDK5, CDK7,
CDK9, CHEK1, CHLSN, CHMP2A, CHMP6, CHP1, CIB1, CISD2, CKAP4, CKAP5, CLASP2, CLCN7, CLK1, CLN5, CLPB, CLTA, CLTC, COG3, COG4, COG5, COL8A1, COPA, COPB1, COPB2, COPE,
COPZ1, COQ8A, CPLX1, CSE1L, CSK, CSNK1A1, CSNK1A1L, CSNK1D, CSNK1E, CSNK1G1, CSNK1G2, CSNK1G3, CSNK2A1, CSNK2A2, CSNK2B, CTSA, CUX1, DARS1, DCD, DCK, DCLK3, DCTN2, DCTPP1, DDB1, DDOST,
DDR1, DDX20, DDX21, DDX5, DGKQ, DHX15, DHX9, DIAPH1, DLAT, DLST, DNAJC10, DNAJC13, DNM1L, DOCK1, DOCK5, DOK1, DOK2, DOP1B, DSC1, DSG1, DSP, DST, DTNBP1, DUSP3, DYNC1H1,
DYNC1I2, DYNC1LI1, DYNC1LI2, DYNLL1, DYNLRB1, DYRK1A, ECPAS, ECSIT, EEA1, EEF1D, EEF1G, EEF2, EFTUD2, EGFR, EHD1, EHD4, EIF2AK1, EIF2AK4, EIF3A, EIF3B, EIF3C, EIF3D, EIF3E, EIF3F, EIF3G,
EIF3H, EIF3I, EIF3J, EIF3L, EIF4G1, ELAVL1, ELMO3, ENO1, EPB41L2, EPB41L5, EPHA2, EPHA5, EPHA7, EPHB1, EPHB2, EPHB3, EPHB4, EPPK1, EPRS1, ERBB3, ERBIN, ERGIC1, ERGIC2, ERLIN2, EWSR1,
EXOC1, EXOC2, EXOC3, EXOC4, EXOC5, EXOC6, EXOC7, EXOC8, EXOSC10, EXPH5, EZR, FAM120A, FASN, FBXO22, FER, FERMT1, FES, FGD3, FGD4, FGFR1, FGR, FIG4, FLG2, FLII, FLNA,
FLNB, FNBP1L, FRK, FRYL, FUS, FYN, G3BP1, GADD45GIP1, GAK, GALC, GANAB, GAPDH, GAPVD1, GBA1, GBF1, GCN1, GDI2, GEMIN4, GEMIN5, GFPT1, GM2A, GNA11, GNAQ, GNL3, GOLGA2,
GOLGA7, GOLGB1, GOLIM4, GOLPH3, GOLPH3L, GOLT1B, GOPC, GOSR1, GOSR2, GPRC5A, GRAMD1A, GRTP1, GRWD1, GSK3A, GSK3B, GSN, GTF2I, GTPBP1, GYS1, H1-1, H4C6, HACD3, HAUS1, HAUS3, HAX1,
HCK, HDAC1, HDAC6, HEBP1, HGS, HIP1, HIP1R, HIPK1, HLA-B, HMGB1, HNRNPA1, HNRNPA2B1, HNRNPA3, HNRNPAB, HNRNPC, HNRNPD, HNRNPDL, HNRNPF, HNRNPH1, HNRNPK, HNRNPL, HNRNPM, HNRNPR, HNRNPU, HNRNPUL1,
HNRNPUL2, HOOK1, HOOK2, HRNR, HSD17B4, HSP90AA1, HSP90AB1, HSP90B1, HSPA1B, HSPA4, HSPA5, HSPA8, HSPA9, HSPB1, HSPD1, HSPH1, HTATSF1, HTT, IARS1, IDS, IGF1R, IGF2BP1, IGF2BP3, IKBKE, ILF2,
ILF3, ILK, INPPL1, INSR, IPO7, IQGAP1, IRF9, IST1, ITGB4, ITPK1, JAK1, JAK2, JUP, KARS1, KHDRBS1, KIF11, KIF5B, KIT, KLB, KLC1, KLC2, KLC4, KNTC1, KPNB1, KRT1,
KRT10, KRT13, KRT14, KRT15, KRT16, KRT17, KRT18, KRT19, KRT2, KRT4, KRT5, KRT6A, KRT6B, KRT7, KRT73, KRT77, KRT78, KRT8, KRT80, KRT9, KTN1, LAMB2, LAMP1, LAMP2, LAMTOR3,
LANCL1, LARP1, LARP4B, LARS1, LEMD3, LGALS3BP, LIMA1, LIMK1, LIMK2, LIN7C, LMNA, LRBA, LSG1, LSM14A, LYN, LYZ, MAD2L1, MAP1B, MAP1S, MAP2K1, MAP2K2, MAP2K3, MAP2K4, MAP3K11, MAP3K2,
MAP3K3, MAP3K4, MAP4K2, MAP4K5, MAPK1, MAPK10, MAPK13, MAPK14, MAPK15, MAPK3, MAPK6, MAPK8, MAPK9, MAPKAPK2, MARK1, MARK2, MARK3, MARK4, MARS1, MATR3, MCM2, MDN1, MELK, MET, MLEC,
MLLT1, MNAT1, MOB1B, MON2, MOSPD2, MRE11, MSH6, MTOR, MTREX, MVB12A, MVP, MYBBP1A, MYH9, MYL6, MYO6, MYOF, NAAA, NAGLU, NAP1L1, NAPA, NAPG, NAT10, NCAPG, NCK2, NCSTN,
NEDD1, NEK11, NEK6, NEK9, NEU1, NF1, NF2, NIBAN2, NIP7, NKIRAS2, NLK, NONO, NOP2, NPM1, NQO2, NRAS, NSF, NSUN2, NTRK1, NUAK1, NUCLEOLIN, NUDC, NUMA1, OSBP, OSBPL11,
OSBPL3, OSBPL8, OXSR1, PABPC1, PABPC4, PACSIN2, PAK4, PCTP, PCYOX1, PDCD4, PDE4A, PDHA1, PDHB, PDIA4, PDK3, PDPK1, PDS5A, PDS5B, PDZD8, PFKP, PGAM5, PHB1, PHKG2, PHLDA2, PHLDA3,
PICK1, PIGK, PIK3C2A, PIK3R1, PIK3R4, PIM1, PIP4K2C, PITPNA, PITPNM1, PKM, PKMYT1, PKN1, PKN2, PKN3, PLA2G4A, PLCG1, PLEC, PLEK2, PLEKHA1, PLEKHF2, PLIN3, PLK1, PLK4, PMF1, POLR1A,
POLR1C, PPIA, PPL, PPM1B, PPP1CA, PPP2R1B, PPP2R2A, PPT1, PRDX1, PRKAA1, PRKAA2, PRKAB1, PRKAB2, PRKACA, PRKAG1, PRKAG2, PRKAR2A, PRKCA, PRKCB, PRKCD, PRKCG, PRKCQ, PRKCSH, PRKD2, PRKDC,
PRMT1, PRPF19, PRPF4, PRPF6, PRPF8, PSAP, PSEN1, PSMA2, PSMA4, PSMA6, PSMA7, PSMB1, PSMB4, PSMC1, PSMC2, PSMC3, PSMC4, PSMC5, PSMC6, PSMD1, PSMD11, PSMD12, PSMD13, PSMD2, PSMD3,
PSMD4, PTBP1, PTK2, PTK2B, PTK6, PTP4A1, PTPN1, PTPN18, PTPN6, PTPN9, PUF60, QARS, RAB13, RAB18, RAB1A, RAB1B, RAB20, RAB21, RAB25, RAB2A, RAB35, RAB3GAP2, RAB43, RAB5A, RAB5B,
RAB7A, RAB8A, RAB9A, RABL2A, RAC1, RACK1, RAD50, RALA, RALB, RAN, RANBP1, RANBP2, RANGAP1, RAP1A, RAP1GDS1, RAP2B, RARS1, RB1, RBBP7, RBMX, RBX1, REPS1, RHEB, RHOA, RHOF,
RHOG, RHOT1, RHOT2, RIC8A, RIN1, RINT1, RIPK2, RMND1, ROCK1, ROCK2, RPL10, RPL10A, RPL11, RPL12, RPL13, RPL13A, RPL14, RPL15, RPL17, RPL18, RPL18A, RPL19, RPL22, RPL23, RPL23A,
RPL24, RPL27, RPL27A, RPL3, RPL30, RPL31, RPL35A, RPL37A, RPL4, RPL5, RPL6, RPL7, RPL7A, RPL8, RPLP0, RPLP1, RPN1, RPN2, RPS10, RPS11, RPS12, RPS13, RPS14, RPS15A, RPS16,
RPS18, RPS19, RPS2, RPS20, RPS21, RPS23, RPS24, RPS25, RPS26, RPS27, RPS28, RPS29, RPS3, RPS3A, RPS4X, RPS5, RPS6, RPS6KA1, RPS6KA2, RPS6KA3, RPS6KA4, RPS6KA5, RPS6KA6, RPS7, RPS8,
RPS9, RPSA, RRAS, RRAS2, RRBP1, RSU1, RUFY1, RUVBL1, RUVBL2, S100A8, S100A9, SACK1A, SACK1H, SACM1L, SCAMP1, SCAMP2, SCAMP3, SCAMP4, SCARB2, SCFD2, SCYL1, SDF4, SEC16A, SEC22B, SEC31A,
SEC61A1, SEC61B, SEC61G, SEL1L, SELENBP1, SEPTIN10, SEPTIN11, SEPTIN2, SEPTIN7, SEPTIN8, SEPTIN9, SERBP1, SERPINB12, SF3A1, SF3B1, SF3B2, SF3B3, SF3B4, SFN, SFPQ, SFT2D2, SGK1, SGK3, SGPL1, SH2D3A,
SH3BP1, SH3GL2, SH3GLB1, SH3GLB2, SHC1, SHD, SIGMAR1, SIK2, SIK3, SKP1, SLC30A9, SLK, SMAD2, SMAD4, SMARCA4, SMC1A, SMC2, SMC3, SMC4, SNAP23, SNAP29, SNAPIN, SNF8, SNRNP200, SNRNP40,
SNRPA1, SNRPB2, SNRPD2, SNRPD3, SNRPE, SNTB2, SNX1, SNX12, SNX13, SNX14, SNX15, SNX17, SNX2, SNX27, SNX3, SNX4, SNX5, SNX6, SNX7, SNX8, SNX9, SPC25, SPEG, SPR, SPTAN1,
SPTBN1, SQSTM1, SRC, SRP14, SRP9, SRPK1, SRRM2, SSB, STAM, STARD7, STAT1, STAT3, STAT5A, STAT5B, STAT6, STAU1, STEAP3, STK10, STK16, STK3, STK33, STK38, STK39, STK4, STOML2,
STRAP, STX12, STX17, STX18, STX3, STX4, STX5, STX7, STXBP2, STXBP3, SUB1, SURF4, SYK, SYNCRIP, SYNJ2BP, TAGLN2, TANK, TAOK1, TAOK3, TAP1, TAP2, TBC1D1, TBC1D10B, TBC1D15, TBC1D17,
TBC1D4, TBC1D9B, TBK1, TBKBP1, TCP1, TEC, TELO2, TESK2, TFG, TGFBR1, TGFBRAP1, TGM3, THOC2, TJP2, TLN1, TM9SF1, TMED1, TMED10, TMED2, TMED9, TMEM94, TMX1, TNFAIP8, TNFRSF14, TNIK,
TNK2, TNPO1, TP53BP1, TPR, TRAPPC3, TRAPPC4, TRAPPC5, TRIM28, TRRAP, TSC1, TSG101, TTC19, TTI1, TTN, TUBA1B, TUBA1C, TUBA4A, TUBB, TUBB3, TUBB4B, TUBGCP2, TWF1, TXLNA, TYK2, UBA52,
UBC, ULK3, UNC93B1, UPF1, URGCP, USE1, USO1, USP9X, UTRN, VAC14, VAMP3, VAPA, VAPB, VASP, VCP, VPS11, VPS16, VPS18, VPS25, VPS26A, VPS28, VPS29, VPS33A, VPS33B, VPS35,
VPS36, VPS37B, VPS39, VPS45, VPS51, VPS52, VRK1, VTA1, WASH2P, WASHC4, WASHC5, WDFY1, WDFY3, WEE1, WLS, XPO1, XPO4, XPO7, XPOT, XRCC6, XRN2, YBEY, YBX1, YES1, YIF1A,
YKT6, YWHAE, YWHAG, YWHAQ, YWHAZ, ZFPL1, ZNF326, ZW10, ZWILCH
